# PD228633

Organism: Homo sapiens
Source: Probes & Drugs

Targets (4):
- LMNA (lamin A/C): biochemical pActivity 5.85
- MAPT (microtubule associated protein tau): biochemical pActivity 4.75
- THRB (thyroid hormone receptor beta): biochemical pActivity 7.5
- TP53 (tumor protein p53): biochemical pActivity 5.25
